GO term: mRNA stabilization
Species: Schizosaccharomyces pombe
Database: Gene Ontology annotations
Description: Prevention of degradation of mRNA molecules. In the absence of compensating changes in other processes, the slowing of mRNA degradation can result in an overall increase in the population of active mRNA molecules.
Identifier: GO:0048255
Parent terms: is a regulation of mRNA stability; is a RNA stabilization; is a negative regulation of mRNA catabolic process
Child terms with annotated genes: 3'-UTR-mediated mRNA stabilization (3)
Aspect: biological process
Evidence codes: IBA biological aspect of ancestor; IMP mutant phenotype

Genes annotated directly (2):
- crp79 (poly(A)-binding protein Crp79): involved in, IMP (happens during meiotic cell cycle) PMID:20531409
- atp25 (ATP synthase complex assembly protein atp25): involved in, IBA

Further genes annotated to more specific terms (3):
cid13, csx1, rnc1
